RBPJ (recombination signal binding protein for immunoglobulin kappa J region)
Homo sapiens, RegNetwork

Targets (31):
- NFKB1 (nuclear factor kappa B subunit 1)
- PTCRA (pre T cell antigen receptor alpha)
- MAML1 (mastermind like transcriptional coactivator 1)
- SPEN (spen family transcriptional repressor)
- NCOR1 (nuclear receptor corepressor 1)
- HES5 (hes family bHLH transcription factor 5)
- CREBBP (CREB binding lysine acetyltransferase)
- HDAC2 (histone deacetylase 2)
- NOTCH1 (notch receptor 1)
- FHL1 (four and a half LIM domains 1)
- KAT2A (lysine acetyltransferase 2A)
- HDAC1 (histone deacetylase 1)
- SNW1 (SNW domain containing 1)
- MAML3 (mastermind like transcriptional coactivator 3)
- CIRSR (corepressor of RBPJ and splicing regulator)
- CTBP1 (C-terminal binding protein 1)
- CTBP2 (C-terminal binding protein 2)
- PTEN (phosphatase and tensin homolog)
- MAML2 (mastermind like transcriptional coactivator 2)
- HMGB1 (high mobility group box 1)
- NOTCH2 (notch receptor 2)
- SND1 (staphylococcal nuclease and tudor domain containing 1)
- HES1 (hes family bHLH transcription factor 1)
- NOTCH3 (notch receptor 3)
- SUFU (SUFU negative regulator of hedgehog signaling)
- IL6 (interleukin 6)
- KAT2B (lysine acetyltransferase 2B)
- NOTCH4 (notch receptor 4)
- NCOR2 (nuclear receptor corepressor 2)
- EP300 (EP300 lysine acetyltransferase)
- CR2 (complement C3d receptor 2)
